Organism: Homo sapiens
Source: Harmonizome dataset HPO Gene-Disease Associations
Set type: phenotype
Association: gene-phenotype associations by mapping disease genes to disease phenotypes
Measurement: association by data aggregation

Genes (332):
TMEM237, COX6B1, CSPP1, STUB1, UCHL1, MFSD8, UBE3A, ATXN8OS, NPHP1, ABHD5, MKKS, ATCAY, TDP1, TWNK, AARS2, GJA1, ALG6, GBA1, GSS, ARSA, KCNC3, IFT140, BBS10, ATXN10, ATXN7,
CSTB, SCARB2, AMACR, NME1, PLA2G6, NDUFAF2, DLD, SPG11, CDKL5, NDUFS3, NDUFAF6, PANK2, GFAP, B4GALNT1, SLC46A1, ZNF592, TSFM, SCN8A, SLC19A3, COL18A1, PRNP, ASPNAT, NKX2-1, BCS1L, EDNRB,
NDUFS4, NPC2, NDUFA1, POLR3B, TMEM67, ERCC4, SLC9A6, PLP1, VLDLR, SPR, CLN6, ATP1A2, SLC16A2, NF2, OTC, KIF1C, LRPPRC, PRPS1, PMM2, NDUFA9, BBS9, NDUFA10, ATXN2, CACNA1A, NPC1,
SDHA, BBS2, SLC6A19, RPIA, TRAPPC11, PPP2R2B, SUCLG1, APOB, BEAN1, TTBK2, ITPR1, BBS12, NDUFV1, PTS, PGK1, SUMF1, DNAJC19, SOX10, MARS2, TUBB4A, OPA3, NDUFA12, KCNJ10, TUBA1A, LZTFL1,
FXN, SLC17A5, NDUFS6, NDUFS7, TINF2, NDUFAF5, ACO2, PGM3, BCKDHB, CUL4B, TERC, GPI, LMNB1, TUBB, HTRA1, PDP1, SLC39A4, MECP2, ABHD12, APTX, DNAJC5, NOP56, KCNA1, COX15, GJB1,
GJC2, CLN5, PDHA1, GRN, MRE11, MPV17, FGF14, SLC19A2, CA8, CEP41, RPGRIP1L, FOXRED1, WFS1, CAMTA1, FASTKD2, PRICKLE1, CYP27A1, CHCHD10, DBT, TMEM216, TTR, KCTD7, PDYN, HEXB, NDUFS2,
MPZ, DCX, BBS4, SPG7, VRK1, MVK, UROC1, KIF1A, ATXN8, BBS1, TTPA, SETX, SLC52A3, PET100, CC2D2A, VARS2, INPP5E, ASL, DNMT1, OPHN1, GAMT, SPTBN2, PNP, CTSD, NDUFAF3,
SDHAF1, IFT27, GMPPB, DPM1, COX14, TBP, SLC52A2, TCF4, AUH, MBD5, EEF2, PPT1, FTL, RNF168, C19orf12, DLAT, MLC1, MTTP, SACS, RAD50, ATP2B3, AAAS, ARL6, MKS1, NDUFV2,
CTSF, HEPACAM, CP, ATXN3, COX20, WDPCP, COA5, HARS1, FBXL4, ALDH5A1, GCH1, CPLANE1, HSD17B4, PEX6, GBA2, NDUFB3, ATPAF2, CTDP1, CLN8, TRIM32, CTC1, GRM1, AHI1, COQ2, PDHX,
NDUFAF1, TECPR2, BBS5, CPS1, ADGRG1, DKC1, PIK3R5, SCN1A, SFXN4, SIL1, TGM6, CACNB4, MMADHC, ANO10, RNASET2, COG5, ERCC6, NDUFAF4, NUBPL, AFG3L2, TCN2, PNKP, NDUFS8, NDUFS1, PRICKLE2,
TMEM70, GLB1, BSCL2, BTD, MTFMT, ADA2, PEX16, PHYH, XPA, ELOVL5, GOSR2, MAN2B1, PRF1, KCND3, RNF216, COG4, ATP1A3, BCKDHA, SYT14, NDUFA11, TACO1, MTRFR, ATP8A2, TH, ABCC8,
CAV1, NEU1, ASS1, ZFYVE26, ABCB7, DHFR, SMAD4, SURF1, ITM2B, TPK1, TTC8, SLC2A1, CLCN2, COX10, BBS7, WWOX, ROGDI, PNPLA6, POLR3A, VAMP1, COQ8A, AP1S2, PSAP, SLC20A2, ADSL,
SUOX, PRKCG, ABCD1, PAX6, HCN1, ETHE1, NDUFB9, RRM2B, PDE8B, FMR1, WDR81, NDUFA2, ERCC3, FA2H, OPA1, UQCRQ, DARS2, TPP1, ATN1, TTC19, SPART, POLG, ERCC2, ELOVL4, PMP22,
ATM, CEP290, PCNA, ANOS1, ERCC8, ATXN1, SLC1A3

Set: ataxia
Link: http://compbio.charite.de/hpoweb/showterm?id=HP:0001251
